Organism: Rattus norvegicus
Source: Gene Ontology annotations
Aspect: biological process
Evidence codes: ISO sequence orthology; ISS sequence or structural similarity

Genes annotated directly (2):
- Slc4a2 (solute carrier family 4 member 2): involved in, ISS; ISO
- Vsir (V-set immunoregulatory receptor): involved in, ISO

GO term: negative regulation of CD8-positive, alpha-beta T cell proliferation
Any process that stops, prevents or reduces the frequency, rate or extent of CD8-positive, alpha-beta T cell proliferation.
Identifier: GO:2000565
Parent terms: is a negative regulation of alpha-beta T cell proliferation; is a regulation of CD8-positive, alpha-beta T cell proliferation; is a negative regulation of CD8-positive, alpha-beta T cell activation
Regulates: negatively regulates CD8-positive, alpha-beta T cell proliferation
